# MP_ABNORMAL_ANUS_MORPHOLOGY

Organism: Mus musculus
Source: MSigDB 2026.2.Mm, Mammalian Phenotype Ontology

any structural anomaly of the lower opening of the digestive tract

Members (12):
- Dact1 (dishevelled-binding antagonist of beta-catenin 1)
- Gdf11 (growth differentiation factor 11)
- Hoxd13 (homeobox D13)
- Pcsk5 (proprotein convertase subtilisin/kexin type 5)
- Plg (plasminogen)
- Rad23b (RAD23 homolog B, nucleotide excision repair protein)
- Sall4 (spalt like transcription factor 4)
- Sestd1 (SEC14 and spectrin domains 1)
- T (brachyury, T-box transcription factor T)
- Tmem132a (transmembrane protein 132A)
- Trp63 (transformation related protein 63)
- Wnt5a (WNT family member 5A)

Exact source: MP:0005034
